microRNA set: regulation of apoptotic process (GO:0042981)
Species: Rattus norvegicus
Database: miEAA, GO Annotations indirect mature

microRNAs (28):
rno-let-7a-5p, rno-miR-1-3p, rno-miR-101a-3p, rno-miR-106b-5p, rno-miR-138-5p, rno-miR-140-5p, rno-miR-15b-5p, rno-miR-16-5p, rno-miR-181a-5p, rno-miR-18a-5p, rno-miR-200a-3p, rno-miR-208b-3p, rno-miR-218a-5p, rno-miR-221-3p, rno-miR-222-3p, rno-miR-24-3p, rno-miR-292-5p, rno-miR-29a-3p, rno-miR-29c-3p, rno-miR-30a-5p, rno-miR-30b-5p, rno-miR-30c-5p, rno-miR-34a-5p, rno-miR-378a-3p, rno-miR-676,
rno-miR-93-5p, rno-miR-98-5p, rno-miR-9a-5p
